# anorectal malformation

Organism: Homo sapiens
Source: GenCC gene-disease validity submissions

Genes (1):
- EBF2 (EBF transcription factor 2): limited (autosomal recessive, LiferaOmics)

Identifier: MONDO:0019938
